hair peg
Mus musculus, Alliance of Genome Resources curated wild-type expression

Identifier: EMAPA:38182
Parent terms: part of hair follicle
Aspect: anatomical structure

Genes expressed here (7):
- Ptgs2 (prostaglandin-endoperoxide synthase 2): (TS26, immunohistochemistry) PMID:14632179
- Tsku (tsukushi, small leucine rich proteoglycan): (TS26, knock-in reporter) PMID:22995554
- Adamts17 (ADAM metallopeptidase with thrombospondin type 1 motif 17): (TS24, RNA in situ) PMID:41034152
- Krt15 (keratin 15): (TS26, immunohistochemistry) PMID:21373883; (TS24, immunohistochemistry) PMID:21373883; 2 more
- Sox13 (SRY (sex determining region Y)-box 13): (TS26, knock-in reporter) PMID:30638933
- Myc (Myc proto-oncogene, bHLH transcription factor): (TS26, immunohistochemistry) PMID:21621827
- Lgr6 (leucine-rich repeat-containing G protein-coupled receptor 6): (TS27, knock-in reporter) PMID:20223988; (TS25, knock-in reporter) PMID:20223988
